resistance to chemicals: decreased (monensin A)
Saccharomyces cerevisiae S288C, Saccharomyces Genome Database phenotype annotations

Parent terms: is a resistance to chemicals: decreased

Genes whose perturbation gives this phenotype (70):
- SYS1 (Sys1p): null, systematic mutation set, slightly sensitive PMID:18612650
- VAC7 (Vac7p): null, classical genetics PMID:11169758
- ELO2 (fatty acid elongase ELO2): null, systematic mutation set, hypersensitive PMID:18612650
- BTS1 (farnesyltranstransferase): null, systematic mutation set, moderately sensitive PMID:18612650
- VPS36 (ESCRT-II subunit protein VPS36): null, systematic mutation set, slightly sensitive PMID:18612650
- HHY1 (Hhy1p): null, classical genetics PMID:20043226
- RCY1 (Rcy1p): null, classical genetics PMID:11169758; null, systematic mutation set, moderately sensitive PMID:18612650
- ARF1 (Arf family GTPase ARF1): null, systematic mutation set, moderately sensitive PMID:18612650; null, classical genetics PMID:20043226
- SAC6 (fimbrin): null, systematic mutation set, hypersensitive PMID:18612650
- CHC1 (clathrin heavy chain): null, systematic mutation set, hypersensitive PMID:18612650; null, classical genetics PMID:20043226
- VAM7 (Vam7p): null, systematic mutation set, hypersensitive PMID:18612650; null, classical genetics PMID:27711131
- VAC14 (Vac14p): null, systematic mutation set, moderately sensitive PMID:18612650
- RIC1 (Ric1p): null, systematic mutation set, hypersensitive PMID:18612650
- SNF8 (ESCRT-II subunit protein SNF8): null, systematic mutation set, slightly sensitive PMID:18612650
- PEP3 (tethering complex subunit PEP3): null, systematic mutation set, hypersensitive PMID:18612650
- IDH2 (isocitrate dehydrogenase (NAD(+)) IDH2): null, systematic mutation set, slightly sensitive PMID:18612650
- IRC14 (Dubious open reading frame; unlikely to encode a functional protein, based on available experimental and comparative sequence data; partially overlaps the verified gene YOR136W; null mutant displays increased levels of spontaneous Rad52 foci): null, systematic mutation set, moderately sensitive PMID:18612650
- VPS1 (dynamin-like GTPase VPS1): null, systematic mutation set, hypersensitive PMID:18612650
- MON2 (Mon2p): null, classical genetics PMID:11169758
- RGP1 (Rgp1p): null, systematic mutation set, hypersensitive PMID:18612650
- VPS3 (CORVET complex subunit VPS3): null, systematic mutation set, hypersensitive PMID:18612650
- PMR1 (Ca(2+)/Mn(2+)-transporting P-type ATPase PMR1): null, systematic mutation set, slightly sensitive PMID:18612650
- BUD32 (serine/threonine protein kinase BUD32): null, classical genetics PMID:20043226
- APL2 (Apl2p): null, systematic mutation set, slightly sensitive PMID:18612650
- VPS41 (Vps41p): null, systematic mutation set, hypersensitive PMID:18612650; null, classical genetics PMID:27711131
- PAF1 (Paf1p): null, classical genetics PMID:20043226
- VPS54 (Vps54p): null, systematic mutation set, hypersensitive PMID:18612650; null, classical genetics PMID:20043226
- SNF7 (ESCRT-III subunit protein SNF7): null, systematic mutation set, slightly sensitive PMID:18612650
- VPS33 (tethering complex ATP-binding subunit VPS33): null, systematic mutation set, hypersensitive PMID:18612650
- VPS52 (Vps52p): null, systematic mutation set, hypersensitive PMID:18612650; null, classical genetics PMID:20043226
- PEP7 (phosphatidylinositol-3-phosphate binding protein): null, systematic mutation set, hypersensitive PMID:18612650
- ELO3 (fatty acid elongase ELO3): null, systematic mutation set, moderately sensitive PMID:18612650
- ARC18 (Arc18p): null, systematic mutation set, slightly sensitive PMID:18612650
- VPS16 (tethering complex subunit VPS16): null, systematic mutation set, hypersensitive PMID:18612650
- VPS25 (ESCRT-II subunit protein VPS25): null, systematic mutation set, slightly sensitive PMID:18612650
- SHE4 (She4p): null, systematic mutation set, hypersensitive PMID:18612650
- VPS63 (Vps63p): null, systematic mutation set, hypersensitive PMID:18612650
- SLA1 (cytoskeletal protein-binding protein SLA1): null, systematic mutation set, moderately sensitive PMID:18612650
- CCZ1 (Ccz1p): null, systematic mutation set, hypersensitive PMID:18612650
- VPS61 (Dubious open reading frame; unlikely to encode a functional protein, based on available experimental and comparative sequence data; not conserved in closely related Saccharomyces species; 4% of ORF overlaps the verified gene RGP1; deletion causes a vacuolar protein sorting defect): null, systematic mutation set, moderately sensitive PMID:18612650
- ERG28 (Erg28p): null, systematic mutation set, hypersensitive PMID:18612650
- GAL11 (Gal11p): null, systematic mutation set, moderately sensitive PMID:18612650
- YPT6 (Rab family GTPase YPT6): null, systematic mutation set, hypersensitive PMID:18612650
- TIF3 (Tif3p): null, systematic mutation set, slightly sensitive PMID:18612650
- PHO80 (Pho80p): null, systematic mutation set, slightly sensitive PMID:18612650
- HUR1 (Hur1p): null, systematic mutation set, slightly sensitive PMID:18612650
- YPK1 (serine/threonine protein kinase YPK1): null, systematic mutation set, hypersensitive PMID:18612650
- CDC50 (aminophospholipid translocase regulatory protein CDC50): null, systematic mutation set, slightly sensitive PMID:18612650
- VRP1 (Vrp1p): null, systematic mutation set, moderately sensitive PMID:18612650
- TAF14 (TATA-binding protein-associated factor TAF14): null, systematic mutation set, hypersensitive PMID:18612650
- YPT7 (Rab family GTPase YPT7): null, systematic mutation set, hypersensitive PMID:18612650
- VPS51 (Vps51p): null, systematic mutation set, hypersensitive PMID:18612650
- VPS34 (phosphatidylinositol 3-kinase VPS34): null, systematic mutation set, hypersensitive PMID:18612650; null, classical genetics PMID:20043226
- VPS21 (Rab family GTPase VPS21): null, systematic mutation set, hypersensitive PMID:18612650
- MON1 (guanine nucleotide exchange factor MON1): null, classical genetics PMID:11169758; null, systematic mutation set, moderately sensitive PMID:18612650; null, classical genetics PMID:27711131
- VAM3 (SNAP receptor VAM3): null, systematic mutation set, hypersensitive PMID:18612650; null, classical genetics PMID:27711131
- MCH5 (riboflavin transporter): null, classical genetics PMID:27711131
- SAC1 (phosphatidylinositol-3-phosphatase SAC1): null, classical genetics PMID:20043226
- EAF1 (Eaf1p): null, systematic mutation set, slightly sensitive PMID:18612650
- PEP12 (SNAP receptor PEP12): null, systematic mutation set, hypersensitive PMID:18612650
- VAM6 (Vam6p): null, classical genetics PMID:11169758; null, systematic mutation set, hypersensitive PMID:18612650
- COG8 (Golgi transport complex subunit COG8): null, systematic mutation set, slightly sensitive PMID:18612650
- VPS74 (Vps74p): null, systematic mutation set, slightly sensitive PMID:18612650
- TLG2 (t-SNARE syntaxin TLG2): null, classical genetics PMID:11169758; null, systematic mutation set, hypersensitive PMID:18612650
- VPS9 (guanine nucleotide exchange factor VPS9): null, systematic mutation set, hypersensitive PMID:18612650
- BRE5 (Bre5p): null, systematic mutation set, slightly sensitive PMID:18612650
- FAB1 (1-phosphatidylinositol-3-phosphate 5-kinase): null, systematic mutation set, hypersensitive PMID:18612650
- KRE6 (beta-glucan synthesis-associated protein KRE6): null, systematic mutation set, slightly sensitive PMID:18612650
- EOS1 (Eos1p): null, systematic mutation set, slightly sensitive PMID:18612650
- AKR1 (palmitoyltransferase AKR1): null, systematic mutation set, slightly sensitive PMID:18612650
